Organism: Homo sapiens
Source: GenCC gene-disease validity submissions

Genes (1):
- CACNA1S (calcium voltage-gated channel subunit alpha1 S): strong (autosomal dominant, Ambry Genetics); strong (autosomal dominant, Genomics England PanelApp); strong (autosomal dominant, Labcorp Genetics (formerly Invitae)) PMID:8605978 PMID:9512357

Disease: hypokalemic periodic paralysis, type 1
Identifier: MONDO:0042979
